Sterol biosynthesis
Homo sapiens, Human Protein Atlas

Genes (26):
DHCR24 NSDHL CH25H SC5D HMGCR TM7SF2 CYB5R2 PRKAA2 HMGCS2 MVD PMVK HMGCS1 DHCR7 MVK EBP FDPS CYB5R1 LBR PRKAA1 IDI1 IDI2 ERG28 CYP51A1 MSMO1 FDFT1
CYB5R3
